Abnormal Intervertebral Disk Morphology MP:0004173
Mus musculus, Enrichr library MGI Mammalian Phenotype Level 4 2024

Set type: genes associated with a phenotype
Resource: http://www.informatics.jax.org/

Genes (21):
Nell1, Nfix, Lasp1, Ror2, Fgf9, Enpp1, Acan, Glrb, Fgfr3, KIAA1217, Qrfpr, Traf4, Glg1, Ncdn, Nkx3-2, Twsg1, Mecom, Ank, Cilk1, Clec3b, Pax1
